# palmoplantar keratoderma i, striate, focal, or diffuse

Organism: Homo sapiens
Source: GenCC gene-disease validity submissions

Genes (1):
- DSG1 (desmoglein 1): strong (autosomal dominant, Genomics England PanelApp); strong (autosomal dominant, Labcorp Genetics (formerly Invitae)) PMID:19018793 PMID:27534273; definitive (autosomal dominant, G2P) PMID:10332028

Identifier: MONDO:0007859
